Organism: Xenopus tropicalis
Source: Gene Ontology annotations
Aspect: molecular function
Evidence codes: IBA biological aspect of ancestor

Genes annotated directly (3):
- gpha2: enables, IBA
- nppc (natriuretic peptide C): enables, IBA
- nppb (natriuretic peptide B): enables, IBA

Further genes annotated to more specific terms (15):
adcyap1 cdyl2 crh crh.2 gh1 gh2 gnao1 jak1 jak2 jak3 psmc5 pthlh tyk2 ucn3 vip

GO term: hormone receptor binding
Binding to a receptor for a hormone.
Identifier: GO:0051427
Parent terms: is a signaling receptor binding
Child terms with annotated genes: growth hormone receptor binding (6); peptide hormone receptor binding (9)
